microRNA set: Notch receptor processing (GO:0007220)
Species: Mus musculus
Database: miEAA, GO Annotations indirect mature

microRNAs (15):
mmu-miR-125b-5p, mmu-miR-15a-5p, mmu-miR-301b-3p, mmu-miR-17-5p, mmu-miR-136-5p, mmu-miR-324-3p, mmu-miR-124-3p, mmu-miR-125a-5p, mmu-miR-340-5p, mmu-miR-7b-5p, mmu-miR-9-5p, mmu-miR-297a-5p, mmu-miR-3473c, mmu-miR-3108-5p, mmu-miR-351-5p
